Organism: Homo sapiens
Source: DisGeNET, curated associations
Class: Disease or Syndrome

Associated genes (14):
- CASP3 (caspase 3): score 0.30; CTD; 1 papers
- CAT (catalase): score 0.30; CTD; 1 papers
- CHRM2 (cholinergic receptor muscarinic 2): score 0.30; CTD; 1 papers
- GRM5 (glutamate metabotropic receptor 5): score 0.30; CTD; 1 papers
- HGF (hepatocyte growth factor): score 0.30; CTD; 1 papers
- INSR (insulin receptor): score 0.30; CTD; 1 papers
- LEPR (leptin receptor): score 0.30; CTD; 1 papers
- MME (membrane metalloendopeptidase): score 0.30; CTD; 1 papers
- MMP2 (matrix metallopeptidase 2): score 0.30; CTD; 1 papers
- MMP9 (matrix metallopeptidase 9): score 0.30; CTD; 1 papers
- NTF3 (neurotrophin 3): score 0.30; CTD; 1 papers
- SGK1 (serum/glucocorticoid regulated kinase 1): score 0.30; CTD; 1 papers
- TGFB1 (transforming growth factor beta 1): score 0.30; CTD; 1 papers
- TLR4 (toll like receptor 4): score 0.30; CTD; 1 papers

Disease: Diabetic Mononeuropathy
UMLS: C0271678
